PMC2634812__F4
Homo sapiens, Harmonizome dataset PFOCR Pathway Figure Associations 2023

Myeloid diversion pathways for advanced pro-T cells by re-introduction of C/EBPA or PU.1 (Pathway Figure Optical Character Recognition, )

Study: PMC2634812
Link: https://pfocr.wikipathways.org/figures/PMC2634812__F4.html
Set type: pathway

Genes (14):
MPO, RAG1, BCL2, PTCRA, ETS1, EGR2, ETS2, NOTCH1, BCL11B, MYB, BCL11A, GATA3, ID2, LCK
